Organism: Homo sapiens
Source: ChEA3 tissue library, skin
Content: genes co-expressed with the factor in samples of this tissue

Co-expressed genes (300):
CIMAP1C, RP11-71C5.2, EFCAB9, VN1R107P, ASS1P2, RP11-347C12.12, RAF1P1, ZNF426, ATP5MKP1, LCORL, RP11-4M23.7, TAS2R18P, SPIN3, OR2A42, AC004945.1, RP11-96C23.11, CLDN22, GOLGA8O, RP11-752G15.4, RP11-689J19.1, ACMSD, RP11-274J15.2, KRTAP5-9, AC010150.1, AC254995.1,
TPTE2, FRG1GP, CTPS2, AP000641.1, USP33, PRH1-PRR4, RP11-893G17.4, ZNF345, IVD, GTF2F2, RP11-161H23.8, C5orf24, RP11-158I9.1, N4BP2L2, RP13-104F24.3, MTND2P29, METTL6, TIAM2, GS1-114I9.3, SUCO, TRPC1, AC112229.1, YIPF6, EFCAB5, SLC25A36,
FBXL4, VPS50, TMC2, COPS5, PRIMPOL, CHIC1, BRWD1, HSPE1P8, CIBAR1P2, CLOCK, RBL1, CENPC, FSD1L, RP11-632K20.8, AGL, DNAJB14, TMEM106B, ZBTB37, TYW5, ZNF37A, CHST12, CASS4, DPY19L1P1, STIMATE-MUSTN1, CNKSR3,
POLR3B, POM121L10P, SEPTIN7P4, KANSL1L, AC007906.1, RPS3AP12, ZC3H6, GIMAP2, SHPRH, GALR1, TM2D1, PNISR, TBCK, CPLANE1, ADH4, HTRA4, SPATA6L, ZNF280D, MUSK, RP11-3J10.7, EYS, PUS7L, H2BC2P, ZNRF2, TSLIG3B,
EFCAB6, LINC02898, NXNL2, RP11-749H20.3, CCDC144A, CTD-2325A15.3, SLC17A4, FAM227B, TFPI, DDHD2, AC005154.7, AP5M1, TRAPPC3L, RP11-678D18.1, TMEM14A, HSPE1P6, LHFPL5, TPH2, RP11-504P24.3, ZNF224, UBE3A, TOGARAM2, POU5F2, NPAP1, GPR18,
ACSM2A, ZNF471, ZBTB34, CFAP69, MACROD2, LDHAL6CP, DELEC1, ADAM32, C1QBPP1, RUFY3, EFHC1, INTU, CLN5, RPL23AP71, RPS6KA5, CA5B, TCF7L2, SLFN12L, CUL5, PCDHA4, CCDC122, CYP46A1, AP002962.1, FAM186A, LYARP1,
CCDC169, RP11-455G16.1, RP5-1000K24.2, UBR3, RNPC3, EVI5, YAF2, UNC13C, TRIM33, KCNV1, ARHGAP15, YPEL5, CCDC30, AP3M2, ZNF442, SMAD2, GOLGA8M, FBXO15, RNASEL, ZBTB33, KCNE4, BAZ2B, XAF1, FAM221A, FAM76B,
ZNF431, RSPH3, C19orf18, SLC25A30, RCHY1, EPPIN, RP11-484L7.2, TEX9, SFT2D2, ODF2L, DAPK2, CH17-262O2.2, TRERF1, SLC5A7, FAM204A, TECRL, OXR1, CCDC90B, ZNG1A, RGR, ZDHHC15, ZBTB25, STK4, ATP10B, FCRL1,
ARL17B, RP13-104F24.1, RNF125, DDHD1, FRK, KLRD1, ANKRD36BP2, TRPM7, ASPA, RP11-1023L17.2, UGGT2, DENND1B, SAXO6, C16orf46, FGF13, RP11-43D4.2, PDE6A, SLC35A3, SLC25A16, MTND4P10, TLCD5, MED7, SERPINA10, ATP8A2P2, NOPCHAP1,
MYLK3, AGO3, IRAK1BP1, ACSM2B, ATP9B, FER, RP11-307A17.2, THOC2, CSPP1, XKR4, DMAC2L, RPAP2, ZFP14, MCF2L2, GLIPR1L2, TAF1, RP11-614F17.1, TCAF2, ZNF844, BOD1L1, CTD-2554C21.2, FAABTP, EXOSC6, CSMD3, CHMP1B2P,
FAM47E, CCL28, OPHN1, A1CF, COL28A1, LINC02210, BCO2, ZNF480, YWHAQP7, TBC1D32, KIR3DX1, MIMS3P, HTN1, BKGD, WDPCP, TTC6, SRSF11, PFN1P2, CEP43, ATAD2B, ABCA9, SLC16A10, CHN2, FCRL5, FAS,
TFDP2, LRIG2, MIPOL1, FAM228B, SPTLC3, BLTP1, KPNA5, BMPR2, CFAP92, ZNF225, ZNF37BP, CEP68, ABCC9, RP11-123C5.5, IQCF3, ZDHHC21, TMEM168, SLC60A2, ZMAT1, PPIP5K2, C4BPB, WHAMMP2, FSIP2, ZNF829, APLF

Transcription factor: ZNF441 (zinc finger protein 441)
